Organism: Mus musculus
Source: Alliance of Genome Resources disease annotations
Evidence codes: IEA electronic annotation

Associated genes (27):
- Ache (acetylcholinesterase): marker via orthology, IEA based on ACHE (Hsa)
- Adam17 (a disintegrin and metallopeptidase domain 17): implicated via orthology, IEA based on Adam17 (Rno)
- Bche (butyrylcholinesterase): marker via orthology, IEA based on BCHE (Hsa)
- Bdnf (brain derived neurotrophic factor): marker via orthology, IEA based on Bdnf (Rno)
- Camp (cathelicidin antimicrobial peptide): marker via orthology, IEA based on Camp (Rno)
- Cd46 (CD46 antigen, complement regulatory protein): marker via orthology, IEA based on CD46 (Hsa)
- Chi3l1 (chitinase 3 like 1): marker via orthology, IEA based on CHI3L1 (Hsa)
- Crp (C-reactive protein, pentraxin-related): marker via orthology, IEA based on CRP (Hsa)
- Cxcl1 (C-X-C motif chemokine ligand 1): marker via orthology, IEA based on Cxcl1 (Rno)
- Cysltr1 (cysteinyl leukotriene receptor 1): marker via orthology, IEA based on Cysltr1 (Rno)
- Cysltr2 (cysteinyl leukotriene receptor 2): marker via orthology, IEA based on Cysltr2 (Rno)
- Il4ra (interleukin 4 receptor, alpha): marker via orthology, IEA based on IL4R (Hsa)
- Il6 (interleukin 6): implicated via orthology, IEA based on Il6 (Rno)
- Irak4 (interleukin-1 receptor-associated kinase 4): implicated via orthology, IEA based on IRAK4 (Hsa)
- Lgals3 (lectin, galactose binding, soluble 3): marker via orthology, IEA based on Lgals3 (Rno)
- Lgals9 (lectin, galactose binding, soluble 9): marker via orthology, IEA based on Lgals9l1 (Rno)
- Marco (macrophage receptor with collagenous structure): marker via orthology, IEA based on Marco (Rno)
- Mmp2 (matrix metallopeptidase 2): implicated via orthology, IEA based on Mmp2 (Rno)
- Mmp9 (matrix metallopeptidase 9): marker via orthology, IEA based on Mmp9 (Rno) | implicated via orthology, IEA based on MMP9 (Hsa), Mmp9 (Rno)
- Ngf (nerve growth factor): marker via orthology, IEA based on Ngf (Rno)
- Ntrk2 (neurotrophic tyrosine kinase, receptor, type 2): marker via orthology, IEA based on Ntrk2 (Rno)
- Parp1 (poly (ADP-ribose) polymerase family, member 1): implicated via orthology, IEA based on PARP1 (Hsa)
- Rela (Rela proto-oncogene, NFKB subunit): marker via orthology, IEA based on Rela (Rno)
- S100b (S100 protein, beta polypeptide, neural): marker via orthology, IEA based on S100B (Hsa)
- Serping1 (serine (or cysteine) peptidase inhibitor, clade G, member 1): implicated via orthology, IEA based on SERPING1 (Hsa)
- Tnf (tumor necrosis factor): marker via orthology, IEA based on Tnf (Rno)
- Trem1 (triggering receptor expressed on myeloid cells 1): marker via orthology, IEA based on TREM1 (Hsa)

Further genes annotated to more specific terms (6):
Fcgr2b Fcgr3 Mmp13 Nod2 Tlr2 Tlr4

Disease: bacterial meningitis
A meningitis that has material basis in a bacterial infection.
Identifier: DOID:9470
Synonyms: bacterial meningitides
Parent terms: is a Central Nervous System Bacterial Infections; is a meningitis
Child terms with annotated genes: meningococcal meningitis (7); haemophilus meningitis (2)
